# mmu-miR-680

Organism: Mus musculus
Source: DIANA-TarBase v9

Targets supported by HITS-CLIP (3):
- Ap2b1 (adaptor-related protein complex 2, beta 1 subunit)
- C2cd5 (C2 calcium-dependent domain containing 5)
- Runx1 (runt related transcription factor 1)
